Community acquired pneumonia
Homo sapiens, DisGeNET, all sources

UMLS: C0694549
Class: Disease or Syndrome

Score 0.1 to 0.3 (1):
CRP

Score below 0.1, mostly text-mined (74):
IL6, TNF, COPD, ACE, HMGB1, IL10, MBL2, ALB, MMP9, ADM, ANGPT2, AVP, COL4A5, CTAA1, GRN, IL1RN, IRF5, LNPEP, SERPINB6, SFTPB, TLR4, HACD1, SLC9A6, CAP1, SORBS1,
BRD4, SLC2A10, A2M, AGTR1, AMBP, BAG1, CAMP, CFTR, CHI3L1, DDX3X, FCGR2A, FCN2, HSPA1A, HSPA1B, HSPA2, TNC, IL1B, IL4, CXCL8, IL13, LTA, MCL1, MEFV, MIF, MRC1,
MUC1, MYLK, SERPINE1, PTX3, RARB, RASA1, SAFB, CCL18, SDC4, SFTPD, SMPD1, TIMP1, VDR, ARHGEF5, BHLHE40, BECN1, TIMELESS, RGS6, RTN3, FGF21, HAVCR1, DELEC1, TLR9, NLRP3
